peroxisome fission
Homo sapiens, Gene Ontology annotations

The division of a mature peroxisome within a cell to form two or more separate peroxisome compartments.

Identifier: GO:0016559
Synonyms: peroxisome division; peroxisome proliferation
Parent terms: is a organelle fission; part of peroxisome organization
Aspect: biological process
Evidence codes: IBA biological aspect of ancestor; IDA direct assay; IEA electronic annotation; IGI genetic interaction; IMP mutant phenotype

Genes annotated directly (11):
- ACOT8 (acyl-CoA thioesterase 8): involved in, IDA PMID:15194431
- ACOX1 (acyl-CoA oxidase 1): involved in, IGI with UniProtKB:Q9R0H0 PMID:20195242
- DNM1L (dynamin 1L): involved in, IDA PMID:12618434; IMP PMID:18353969; IMP PMID:23921378; IBA; 1 more
- FIS1 (fission, mitochondrial 1): involved in, IDA PMID:16107562; IDA PMID:17408615; IMP PMID:20826455; IBA
- MFF (mitochondrial fission factor): involved in, IMP PMID:18353969; IMP PMID:21149567
- OPA1 (OPA1 mitochondrial dynamin like GTPase): involved in, IBA
- PEX11A (peroxisomal biogenesis factor 11 alpha): involved in, IDA PMID:20826455; IEA; IBA
- PEX11B (peroxisomal biogenesis factor 11 beta): involved in, IDA PMID:17408615; IDA PMID:20826455; IDA PMID:9792670; IEA; 1 more
- PEX11G (peroxisomal biogenesis factor 11 gamma): involved in, IDA PMID:20826455; IEA; IBA
- PEX19 (peroxisomal biogenesis factor 19): involved in, IMP PMID:18782765
- SEC16B (SEC16 homolog B, endoplasmic reticulum export factor): involved in, IMP PMID:21768384
